GO term: positive regulation of myoblast fusion
Species: Danio rerio
Database: Gene Ontology annotations
Description: Any process that activates or increases the frequency, rate or extent of myoblast fusion.
Identifier: GO:1901741
Synonyms: up regulation of myoblast fusion; up-regulation of myoblast fusion; upregulation of myoblast fusion
Parent terms: is a positive regulation of syncytium formation by plasma membrane fusion; is a regulation of myoblast fusion
Regulates: positively regulates myoblast fusion
Aspect: biological process
Evidence codes: ISS sequence or structural similarity

Genes annotated directly (3):
- mapk14b (mitogen-activated protein kinase 14b): involved in, ISS
- ripor2 (RHO family interacting cell polarization regulator 2): involved in, ISS
- mapk14a (mitogen-activated protein kinase 14a): involved in, ISS
